GO term: negative regulation of insulin receptor signaling pathway
Species: Mus musculus
Database: Gene Ontology annotations
Description: Any process that stops, prevents, or reduces the frequency, rate or extent of insulin receptor signaling.
Identifier: GO:0046627
Synonyms: down regulation of insulin receptor signaling pathway; down-regulation of insulin receptor signaling pathway; downregulation of insulin receptor signaling pathway; negative regulation of insulin receptor signalling pathway
Parent terms: is a negative regulation of signal transduction; is a regulation of insulin receptor signaling pathway; is a negative regulation of cellular response to insulin stimulus
Regulates: negatively regulates insulin receptor signaling pathway
Aspect: biological process
Evidence codes: IBA biological aspect of ancestor; IDA direct assay; IEA electronic annotation; IGI genetic interaction; IMP mutant phenotype; ISO sequence orthology; ISS sequence or structural similarity; TAS traceable author statement

Genes annotated directly (34):
- Ptpre (protein tyrosine phosphatase receptor type E): involved in, IDA PMID:18006633; ISO; IEA
- Tnf (tumor necrosis factor): acts upstream of, TAS PMID:29849090
- Tns2 (tensin 2): involved in, ISS; IBA; IEA; ISO
- Ncoa5 (nuclear receptor coactivator 5): acts upstream of or within, IMP (negatively regulates insulin receptor signaling pathway) PMID:24332041
- Inpp5k (inositol polyphosphate 5-phosphatase K): involved in, IMP PMID:19250614; IBA; IEA; ISO
- Rps6kb2 (ribosomal protein S6 kinase B2): acts upstream of or within, IGI with Tsc2 PMID:15249583; IGI with Rps6kb1 PMID:15249583; IGI with Akt1 PMID:15249583; IGI with Irs1 PMID:15249583
- Fbxw8 (F-box and WD-40 domain protein 8): acts upstream of or within, ISO | involved in, IEA; ISO
- Cul7 (cullin 7): acts upstream of or within, ISO | involved in, IEA; ISO
- Mtor (mechanistic target of rapamycin kinase): acts upstream of or within, ISO
- Prkaa1 (protein kinase, AMP-activated, alpha 1 catalytic subunit): involved in, ISO; IEA
- Zfp592 (zinc finger protein 592): acts upstream of or within, IDA PMID:9813005
- Socs1 (suppressor of cytokine signaling 1): acts upstream of or within, IDA PMID:15169905
- Blvrb (biliverdin reductase B): involved in, IDA PMID:38056462; IEA; ISO
- Prkcb (protein kinase C, beta): involved in, ISS; ISO
- Mapkap1 (mitogen-activated protein kinase associated protein 1): acts upstream of or within, ISO
- Mstn (myostatin): involved in, IMP PMID:16182246
- Lmbrd1 (LMBR1 domain containing 1): acts upstream of or within, IMP (occurs in cardiac muscle cell) PMID:24078630
- Prkcd (protein kinase C, delta): involved in, IDA PMID:14583092; IMP PMID:18285345
- Gpr21 (G protein-coupled receptor 21): acts upstream of or within, IMP (negatively regulates insulin receptor signaling pathway) PMID:22653059
- Nucleolin (nucleolin multifunctional protein): acts upstream of or within, IDA PMID:9813005
- Gsk3a (glycogen synthase kinase 3 alpha): involved in, ISO; IEA
- Ptpn2 (protein tyrosine phosphatase, non-receptor type 2): involved in, IMP PMID:12612081; IMP PMID:20484139
- Ankrd26 (ankyrin repeat domain 26): acts upstream of or within, IMP (negatively regulates insulin receptor signaling pathway) PMID:21842266
- Ucn2 (urocortin 2): involved in, IMP PMID:17050686
- Socs3 (suppressor of cytokine signaling 3): acts upstream of or within, IDA PMID:15169905
- Grb14 (growth factor receptor bound protein 14): involved in, IBA; ISO; IEA
- Trim72 (tripartite motif-containing 72): acts upstream of or within, IDA PMID:23965929
- Mir143 (microRNA 143): acts upstream of or within, IDA PMID:21441927
- Ptprj (protein tyrosine phosphatase receptor type J): involved in, IMP PMID:26063811
- Lonp1 (lon peptidase 1, mitochondrial): acts upstream of or within, IDA PMID:9813005
- Rps6kb1 (ribosomal protein S6 kinase B1): acts upstream of or within, IGI with Tsc2 PMID:15249583; IGI with Rps6kb2 PMID:15249583; IGI with Akt1 PMID:15249583; IGI with Irs1 PMID:15249583; 1 more | involved in, ISO; IEA
- Prkca (protein kinase C, alpha): acts upstream of or within, IMP PMID:11923480
- Grb10 (growth factor receptor bound protein 10): involved in, IMP PMID:15664450; IBA
- Il1b (interleukin 1 beta): involved in, IDA PMID:16865359

Genes annotated directly: involved in, ISO (8):
Ahsg, Enpp1, Gsk3b, Inppl1, Irs1, Nucb2, Ptprf, Rela

Genes annotated directly: involved in, IEA; ISO (7):
Kank1, Nck1, Pid1, Prkcz, Rbx1, Slc27a4, Trib3

Genes annotated directly: involved in, ISS; IEA; ISO (4):
- Pip4k2a (phosphatidylinositol-5-phosphate 4-kinase, type II, alpha)
- Pip4k2b (phosphatidylinositol-5-phosphate 4-kinase, type II, beta)
- Pip4k2c (phosphatidylinositol-5-phosphate 4-kinase, type II, gamma)
- Prkcq (protein kinase C, theta)

Shown not to apply (1):
- Grb7 (growth factor receptor bound protein 7): involved in, IBA
